Organism: Xenopus laevis
Source: Gene Ontology annotations
Aspect: molecular function
Evidence codes: IDA direct assay; ISS sequence or structural similarity

Genes annotated directly (2):
- wdr1.S (WD repeat domain 1 S homeolog): enables, ISS
- wdr1.L (WD repeat domain 1 L homeolog): enables, IDA PMID:10212149; IDA PMID:12055192

GO term: actin severing activator activity
Binds to and increases the activity of a actin severing protein.
Identifier: GO:0000513
Parent terms: is a molecular function activator activity
